Organism: Candidozyma auris
Source: Gene Ontology annotations
Aspect: molecular function
Evidence codes: IEA electronic annotation

Genes annotated directly (1):
- B9J08_004941: enables, IEA

GO term: indole-3-acetaldehyde reductase (NADH) activity
Catalysis of the reaction: indole-3-ethanol + NAD+ = (indol-3-yl)acetaldehyde + H+ + NADH.
Identifier: GO:0047018
Parent terms: is a alcohol dehydrogenase (NAD+) activity
